Organism: Mus musculus
Source: singleCellBase
Tissue: Blood

Markers, PMID 31164147 (1):
Ramp2

Cell type: Edothelial cells, Blood
Papers: Robust hematopoietic specification requires the ubiquitous Sp1 and Sp3 transcription factors
